Organism: Drosophila melanogaster
Source: Alliance of Genome Resources disease annotations
Evidence codes: IEA electronic annotation

Associated genes (14):
- aPKC (atypical protein kinase C): implicated via orthology, IEA based on Prkci (Mmu)
- CG10077 (uncharacterized protein): implicated via orthology, IEA based on DBP2 (Sce)
- CG10738 (uncharacterized protein): implicated via orthology, IEA based on Gucy2c (Mmu)
- CG33958 (uncharacterized protein): implicated via orthology, IEA based on Gucy2c (Mmu)
- CG42637 (uncharacterized protein): implicated via orthology, IEA based on Gucy2c (Mmu)
- CG7882 (uncharacterized protein): implicated via orthology, IEA based on Slc2a9 (Mmu)
- Gyc32E (Guanylyl cyclase at 32E): implicated via orthology, IEA based on Gucy2c (Mmu)
- Gyc76C (Guanylyl cyclase at 76C): implicated via orthology, IEA based on Gucy2c (Mmu)
- mahe (maheshvara): implicated via orthology, IEA based on DBP2 (Sce)
- Rm62 (Rm62): implicated via orthology, IEA based on DBP2 (Sce)
- srl (spargel): marker via orthology, IEA based on Ppargc1a (Rno)
- sut1 (sugar transporter 1): implicated via orthology, IEA based on Slc2a9 (Mmu)
- sut2 (sugar transporter 2): implicated via orthology, IEA based on Slc2a9 (Mmu)
- sut3 (sugar transporter 3): implicated via orthology, IEA based on Slc2a9 (Mmu)

Further genes annotated to more specific terms (12):
- CG10163 (uncharacterized protein)
- CG13282 (uncharacterized protein)
- CG18258 (uncharacterized protein)
- CG18641 (uncharacterized protein)
- CG5162 (uncharacterized protein)
- CG5665 (uncharacterized protein)
- CG6431 (uncharacterized protein)
- Fadd (Fas-associated death domain)
- mnb (minibrain)
- SERCA (Sarco/endoplasmic reticulum Ca(2+)-ATPase)
- Tmem18 (Transmembrane protein 18)
- TP53INP (Tumor protein p53 inducible nuclear protein)

Disease: abdominal obesity-metabolic syndrome
A syndrome that is characterized by abdominal obesity, blood lipid disorders, inflammation, insulin resistance or full-blown diabetes, and increased risk of developing cardiovascular disease.
Identifier: DOID:0060611
Parent terms: is a autosomal dominant disease; is a Metabolic Syndrome; is a Abdominal Obesity
Child terms with annotated genes: abdominal obesity-metabolic syndrome 3 (1); abdominal obesity-metabolic syndrome 1 (11)
